# histone ubiquitination (GO:0016574)

Organism: Mus musculus
Source: miEAA, GO Annotations indirect mature

microRNAs (14):
- mmu-miR-149-5p
- mmu-miR-376c-3p
- mmu-miR-3089-5p
- mmu-miR-1928
- mmu-miR-26a-5p
- mmu-miR-1195
- mmu-miR-181a-5p
- mmu-miR-804
- mmu-miR-15a-5p
- mmu-miR-221-3p
- mmu-miR-665-3p
- mmu-miR-3060-3p
- mmu-miR-222-3p
- mmu-miR-362-5p
